Organism: Xenopus laevis
Source: Gene Ontology annotations
Aspect: biological process
Evidence codes: IEA electronic annotation

Genes annotated directly: acts upstream of or within, IEA (10):
fah.L, gstz1.L, hpd-like.2.L, hpd.L, hpdl.S, pah.L, pah.S, tat.L, th.S, tph1.L

Further genes annotated to more specific terms (11):
acmsd.L, afmid.L, haao.L, hal.2.L, hal.2.S, hal.L, hgd.L, ido2.L, kynu.L, nadsyn1.L, tdo2.L

GO term: aromatic amino acid metabolic process
The chemical reactions and pathways involving aromatic amino acid family, amino acids with aromatic ring (phenylalanine, tyrosine, tryptophan).
Identifier: GO:0009072
Synonyms: aromatic amino acid family metabolic process; aromatic amino acid family metabolism
Parent terms: is a amino acid metabolic process; is a carboxylic acid metabolic process
Child terms with annotated genes: aromatic amino acid catabolic process (15); 'de novo' NAD+ biosynthetic process from L-tryptophan (4)
